microRNA set: GO0045899 positive regulation of rna polymerase ii transcriptional preinitiation complex assembly
Species: Mus musculus
Database: miEAA, miRWalk GO mature

microRNAs (8):
mmu-miR-340-5p, mmu-miR-9-5p, mmu-miR-375-3p, mmu-miR-103-3p, mmu-miR-124-3p, mmu-miR-134-5p, mmu-miR-181a-5p, mmu-miR-17-5p
